Mouse Motor Cortex-cluster-Vip+ Igfbp6+ GABAergic Neuron 2
Mus musculus, Enrichr library Azimuth 2023

Set type: marker genes of a cell type
Resource: https://azimuth.hubmapconsortium.org/

Genes (9):
- Vip (vasoactive intestinal polypeptide)
- Corin (corin, serine peptidase)
- Cobll1 (Cobl-like 1)
- Igfbp6 (insulin-like growth factor binding protein 6)
- AC129186.1
- Limch1 (LIM and calponin homology domains 1)
- Adarb2 (adenosine deaminase, RNA-specific, B2)
- Cacna1a (calcium channel, voltage-dependent, P/Q type, alpha 1A subunit)
- Thsd7b (thrombospondin, type I, domain containing 7B)
